Organism: Homo sapiens
Source: Rat Genome Database disease ontology annotations
Evidence codes: EXP inferred from experiment

Genes annotated directly (1):
- ASPG (asparaginase): EXP from CTD PMID:12902918

Disease: choledocholithiasis
A common bile duct disease characterized by the presence of at least one gallstone in the common bile duct.
Identifier: DOID:11755
Synonyms: biliary calculus; common bile duct cholelithiasis
Parent terms: is a cholelithiasis; is a common bile duct disease
